# Muscular Dystrophy, Facioscapulohumeral

Organism: Homo sapiens
Source: Harmonizome dataset CTD Gene-Disease Associations
Set type: disease
Association: gene-disease associations by manual literature curation
Measurement: association by literature curation

Genes (9):
DCN, HSPA1B, ELN, ACAN, GSTT2, CDKN1A, LUM, HSPA4, COL3A1

Link: http://ctdbase.org/detail.go?type=disease&acc=MESH:D020391
